ADP-glucose pyrophosphatase activity
Dictyostelium discoideum, Gene Ontology annotations

Catalysis of the reaction: ADP-glucose + H2O = AMP + glucose-1-phosphate.

Identifier: GO:0080042
Synonyms: ADP-glucose pyrophosphohydrolase activity
Parent terms: is a ADP-sugar pyrophosphatase activity
Aspect: molecular function
Evidence codes: IBA biological aspect of ancestor

Genes annotated directly (1):
- DDB_G0271376 (hypothetical protein): enables, IBA
